# RP11-669N7.2

Organism: Homo sapiens
Source: miEAA, NPInter precursor

microRNAs (2):
hsa-mir-137 hsa-mir-216b
